# stress fiber

Organism: Macaca mulatta
Source: Gene Ontology annotations
Aspect: cellular component
Evidence codes: IBA biological aspect of ancestor; IEA electronic annotation; ISS sequence or structural similarity

A contractile actin filament bundle that consists of short actin filaments with alternating polarity, cross-linked by alpha-actinin and possibly other actin bundling proteins, and with myosin present in a periodic distribution along the fiber.

Genes annotated directly (8):
- ACTN1 (actinin alpha 1): colocalizes with, IEA | located in, IEA; ISS | is active in, IBA
- BLOC1S6 (biogenesis of lysosomal organelles complex 1 subunit 6): is active in, IBA; IEA
- GAS2L1 (growth arrest specific 2 like 1): colocalizes with, IBA; ISS | located in, IEA
- GAS2L2 (growth arrest specific 2 like 2): colocalizes with, IBA; ISS | located in, IEA
- MYL9 (myosin light chain 9): is active in, IBA; IEA | located in, IEA
- NEBL (nebulette): located in, IEA; ISS
- PXN (paxillin): located in, ISS
- XIRP2 (xin actin binding repeat containing 2): colocalizes with, IBA; IEA

Genes annotated directly: located in, IEA (30):
MYH10 TPM3 SEPTIN11 VANGL2 PPP1R12A PGM5 PPP1R12B SHROOM4 SH2B2 FSCN1 MYH6 AFAP1 DIXDC1 MYH9 CORO1B DST PALLD CNN2 SEPTIN7 CERS5 FERMT2 PPP1R12C MST1R ASB2 EVL
SEPTIN9 DCTN4 LUZP1 MYH14 SIPA1L3

Genes annotated directly: located in, IEA | is active in, IBA (6):
- MYLK (myosin light chain kinase)
- DAAM1 (dishevelled associated activator of morphogenesis 1)
- PDLIM7 (PDZ and LIM domain 7)
- ABLIM1 (actin binding LIM protein 1)
- ABLIM3 (actin binding LIM protein family member 3)
- FAM107A (family with sequence similarity 107 member A)

Genes annotated directly: is active in, IBA (8):
- TRIP6 (thyroid hormone receptor interactor 6)
- LPP (LIM domain containing preferred translocation partner in lipoma)
- A0A5F8A7I1
- LDB3 (LIM domain binding 3)
- PDLIM2 (PDZ and LIM domain 2)
- PDLIM3 (PDZ and LIM domain 3)
- LIMCH1 (LIM and calponin homology domains 1)
- PDLIM5 (PDZ and LIM domain 5)

Genes annotated directly: is active in, IBA | located in, IEA (8):
- PDLIM4 (PDZ and LIM domain 4)
- FBLIM1 (filamin binding LIM protein 1)
- PDLIM1 (PDZ and LIM domain 1)
- MYL12B (myosin light chain 12B)
- FHL3 (four and a half LIM domains 3)
- SYNPO2 (synaptopodin 2)
- ZYX (zyxin)
- ACTA1 (actin alpha 1, skeletal muscle)

Genes annotated directly: colocalizes with, IEA (4):
- FHOD1 (formin homology 2 domain containing 1)
- LCP1 (lymphocyte cytosolic protein 1)
- TEK (TEK receptor tyrosine kinase)
- TLNRD1 (talin rod domain containing 1)

Identifier: GO:0001725
Synonyms: stress fibre
Parent terms: is a actomyosin; is a contractile actin filament bundle
